Phenotype: resistance to chemicals: decreased (neothyonidioside)
Species: Saccharomyces cerevisiae S288C
Database: Saccharomyces Genome Database phenotype annotations
Parent terms: is a resistance to chemicals: decreased

Genes whose perturbation gives this phenotype (88):
- YSP2 (Ysp2p): null, homozygous diploid PMID:22271309
- MUD1 (Mud1p): null, homozygous diploid PMID:22271309
- MED1 (Med1p): null, homozygous diploid PMID:22271309
- SSH1 (Ssh1p): null, homozygous diploid PMID:22271309
- MRPL32 (mitochondrial 54S ribosomal protein bL32m MRPL32): null, homozygous diploid PMID:22271309
- PMT1 (dolichyl-phosphate-mannose-protein mannosyltransferase PMT1): null, homozygous diploid PMID:22271309
- VPS52 (Vps52p): null, homozygous diploid PMID:22271309
- MTO1 (tRNA modification protein MTO1): null, homozygous diploid PMID:22271309
- DFG5 (putative mannan endo-1,6-alpha-mannosidase): null, homozygous diploid PMID:22271309
- VPS28 (ESCRT-I subunit protein VPS28): null, homozygous diploid PMID:22271309
- ARP6 (Arp6p): null, homozygous diploid PMID:22271309
- VPS27 (ESCRT-0 subunit protein VPS27): null, homozygous diploid PMID:22271309
- VPS9 (guanine nucleotide exchange factor VPS9): null, homozygous diploid PMID:22271309
- SSO1 (syntaxin): null, homozygous diploid PMID:22271309
- APN1 (DNA-(apurinic or apyrimidinic site) lyase APN1): null, homozygous diploid PMID:22271309
- MAK3 (peptide alpha-N-acetyltransferase MAK3): null, homozygous diploid PMID:22271309
- CAP1 (Cap1p): null, homozygous diploid PMID:22271309
- APM3 (Apm3p): null, homozygous diploid PMID:22271309
- VPS51 (Vps51p): null, homozygous diploid PMID:22271309
- ALG3 (dolichyl-P-Man:Man(5)GlcNAc(2)-PP-dolichol alpha-1,3-mannosyltransferase): null, homozygous diploid PMID:22271309
- ROT2 (glucan 1,3-alpha-glucosidase ROT2): null, homozygous diploid PMID:22271309
- VPS36 (ESCRT-II subunit protein VPS36): null, homozygous diploid PMID:22271309
- SVF1 (Svf1p): null, homozygous diploid PMID:22271309
- CKA2 (casein kinase 2 catalytic subunit CKA2): null, homozygous diploid PMID:22271309
- GVP36 (Gvp36p): null, homozygous diploid PMID:22271309
- STP22 (ubiquitin-binding ESCRT-I subunit protein STP22): null, homozygous diploid PMID:22271309
- RPS19A (40S ribosomal protein eS19 RPS19A): null, homozygous diploid PMID:22271309
- RVS161 (amphiphysin-like protein RVS161): null, homozygous diploid PMID:22271309
- SUR2 (sphingosine hydroxylase): null, homozygous diploid PMID:22271309
- LAF1 (Laf1p): null, homozygous diploid PMID:22271309
- RPL31A (60S ribosomal protein eL31 RPL31A): null, homozygous diploid PMID:22271309
- SIP3 (Sip3p): null, homozygous diploid PMID:22271309
- ELM1 (serine/threonine protein kinase ELM1): null, homozygous diploid PMID:22271309
- HXK2 (hexokinase 2): null, homozygous diploid PMID:22271309
- VPS4 (AAA family ATPase VPS4): null, homozygous diploid PMID:22271309
- ELO2 (fatty acid elongase ELO2): null, homozygous diploid PMID:22271309
- KCH1 (Kch1p): null, homozygous diploid PMID:22271309
- VPS20 (ESCRT-III subunit protein VPS20): null, homozygous diploid PMID:22271309
- SCS2 (phosphatidylinositol-binding protein SCS2): null, homozygous diploid PMID:22271309
- FAT1 (long-chain fatty acid transporter FAT1): null, homozygous diploid PMID:22271309
- LDB17 (Ldb17p): null, homozygous diploid PMID:22271309
- KRE1 (Kre1p): null, homozygous diploid PMID:22271309
- SMI1 (Smi1p): null, homozygous diploid PMID:22271309
- VPS41 (Vps41p): null, homozygous diploid PMID:22271309
- YIM1 (Yim1p): null, homozygous diploid PMID:22271309
- MAK10 (Mak10p): null, homozygous diploid PMID:22271309
- PPM1 (leucine carboxy methyltransferase): null, homozygous diploid PMID:22271309
- PAP2 (non-canonical poly(A) polymerase PAP2): null, homozygous diploid PMID:22271309
- PMP3 (Pmp3p): null, homozygous diploid PMID:22271309
- DCW1 (putative mannan endo-1,6-alpha-mannosidase): null, homozygous diploid PMID:22271309
- ALF1 (Alf1p): null, homozygous diploid PMID:22271309
- SNF7 (ESCRT-III subunit protein SNF7): null, homozygous diploid PMID:22271309
- VPS25 (ESCRT-II subunit protein VPS25): null, homozygous diploid PMID:22271309
- RRD2 (peptidylprolyl isomerase RRD2): null, homozygous diploid PMID:22271309
- ALG6 (dolichyl-P-Glc:Man(9)GlcNAc(2)-PP-dolichol alpha-1,3-glucosyltransferase): null, homozygous diploid PMID:22271309
- SAC7 (GTPase-activating protein SAC7): null, homozygous diploid PMID:22271309
- LDB16 (Ldb16p): null, homozygous diploid PMID:22271309
- SNF8 (ESCRT-II subunit protein SNF8): null, homozygous diploid PMID:22271309
- URE2 (glutathione peroxidase): null, homozygous diploid PMID:22271309
- PMR1 (Ca(2+)/Mn(2+)-transporting P-type ATPase PMR1): null, homozygous diploid PMID:22271309
- CWH41 (mannosyl-oligosaccharide glucosidase): null, homozygous diploid PMID:22271309
- MDM31 (Mdm31p): null, homozygous diploid PMID:22271309
- MMS1 (Mms1p): null, homozygous diploid PMID:22271309
- NBP2 (adaptor protein NBP2): null, homozygous diploid PMID:22271309
- MET32 (Met32p): null, homozygous diploid PMID:22271309
- ALG5 (dolichyl-phosphate beta-glucosyltransferase): null, homozygous diploid PMID:22271309
- VPS17 (retromer subunit VPS17): null, homozygous diploid PMID:22271309
- OPI1 (transcriptional regulator OPI1): null, homozygous diploid PMID:22271309
- ERG4 (delta(24(24(1)))-sterol reductase): null, homozygous diploid PMID:22271309
- OSH3 (oxysterol-binding protein related protein OSH3): null, homozygous diploid PMID:22271309
- ECM33 (Ecm33p): null, homozygous diploid PMID:22271309
- ERV14 (cornichon family protein): null, homozygous diploid PMID:22271309
- OST3 (dolichyl-diphosphooligosaccharide--protein glycotransferase OST3): null, homozygous diploid PMID:22271309
- CIN2 (GTPase-activating protein CIN2): null, homozygous diploid PMID:22271309
- SWI4 (SBF complex DNA-binding subunit SWI4): null, homozygous diploid PMID:22271309
- END3 (End3p): null, homozygous diploid PMID:22271309
- FUM1 (fumarase FUM1): null, homozygous diploid PMID:22271309
- LAM1 (Lam1p): null, homozygous diploid PMID:22271309
- BST1 (Bst1p): null, homozygous diploid PMID:22271309
- RVS167 (amphiphysin): null, homozygous diploid PMID:22271309
- VAM7 (Vam7p): null, homozygous diploid PMID:22271309
- SIF2 (Sif2p): null, homozygous diploid PMID:22271309
- SLG1 (Slg1p): null, homozygous diploid PMID:22271309
- LCB3 (sphinganine kinase LCB3): null, homozygous diploid PMID:22271309
- APL1 (Apl1p): null, homozygous diploid PMID:22271309
- VAN1 (Van1p): null, homozygous diploid PMID:22271309
- ALG8 (dolichyl-P-Glc:Glc1Man(9)GlcNAc(2)-PP-dolichol alpha-1,3-glucosyltransferase): null, homozygous diploid PMID:22271309
- RPL35A (60S ribosomal protein uL29 RPL35A): null, homozygous diploid PMID:22271309
